Organism: Mus musculus
Source: Mouse Genome Informatics, Mammalian Phenotype annotations of single-gene genotypes

Genes whose perturbation gives this phenotype (3):
- Ccr6 (C-C motif chemokine receptor 6): Ccr6<tm1(EGFP)Irw>/Ccr6<tm1(EGFP)Irw> PMID:12928364
- Ptprc (protein tyrosine phosphatase receptor type C): Ptprc<tm1Mak>/Ptprc<tm1Mak> PMID:9725213
- Rorc (RAR-related orphan receptor gamma): Rorc<tm2Litt>/Rorc<tm2Litt> PMID:15247480

Phenotype: abnormal CD4-positive, alpha-beta intraepithelial T cell morphology
any structural anomaly of a CD4-positive, alpha-beta T cell of the columnar epithelia such as in the gastrointestinal tract; intraepithelial T cells often have distinct developmental pathways and activation requirements
Identifier: MP:0008400
Synonyms: abnormal CD4-positive, alpha-beta intraepithelial T lymphocyte morphology; abnormal CD4-positive, alpha-beta intraepithelial T-cell morphology; abnormal CD4-positive, alpha-beta intraepithelial T-lymphocyte morphology
Parent terms: is a abnormal CD4-positive, alpha beta T cell morphology; is a abnormal alpha-beta intraepithelial T cell morphology
